# RHOC

Organism: Homo sapiens
Source: Harmonizome dataset Pathway Commons Protein-Protein Interactions
Set type: interacting protein
Association: protein-protein associations from low-throughput or high-throughput protein-protein interaction data
Measurement: association by data aggregation

ras homolog family member C. This gene encodes a member of the Rho family of small GTPases, which cycle between inactive GDP-bound and active GTP-bound states and function as molecular switches in signal transduction cascades. Rho proteins promote reorganization of the actin cytoskeleton and regulate cell shape, attachment, and motility. The protein encoded by this gene is prenylated at its C-terminus, and localizes to the cytoplasm and plasma membrane. It is thought to be important in cell locomotion. Overexpression of this gene is associated with tumor cell proliferation and metastasis. Multiple alternatively spliced variants, encoding the same protein, have been identified. [provided by RefSeq, Jul 2008] (NCBI Entrez Gene Database, 389)

Genes (584):
A2M, ABO, ABR, ACADVL, ACBD3, ACTB, ACTG1, ACTN1, ACTN4, ACTR1A, ADD1, AHCY, AHNAK, AHSG, AKAP13, AKR7A2, AKT1, AKT2, AKT3, ALDOA, ANXA1, ANXA11, ANXA3, ANXA4, ANXA5,
ANXA6, ANXA7, AP1B1, AP1M1, AP2A2, AP2B1, AP3D1, AP3S1, APMAP, APOL2, ARAP1, ARAP2, ARAP3, ARF1, ARF4, ARF5, ARF6, ARHGAP1, ARHGAP10, ARHGAP11A, ARHGAP11B, ARHGAP12, ARHGAP15, ARHGAP17, ARHGAP18,
ARHGAP19, ARHGAP20, ARHGAP22, ARHGAP23, ARHGAP24, ARHGAP25, ARHGAP26, ARHGAP28, ARHGAP29, ARHGAP30, ARHGAP31, ARHGAP32, ARHGAP33, ARHGAP35, ARHGAP36, ARHGAP39, ARHGAP4, ARHGAP40, ARHGAP44, ARHGAP45, ARHGAP5, ARHGAP6, ARHGAP8, ARHGAP9, ARHGDIA,
ARHGEF1, ARHGEF10, ARHGEF10L, ARHGEF11, ARHGEF12, ARHGEF15, ARHGEF16, ARHGEF17, ARHGEF18, ARHGEF2, ARHGEF25, ARHGEF28, ARHGEF3, ARHGEF4, ARHGEF5, ARHGEF6, ARHGEF7, ARHGEF9, ARPC3, ATF2, ATL3, ATP1A1, ATP2A2, ATP2A3, ATP5F1B,
ATP5PO, BASP1, BCAP31, BCR, BSG, BZW1, CALM1, CALR, CALU, CAND1, CANX, CAP1, CAPZA1, CAV1, CCT2, CCT3, CCT4, CCT5, CD44, CD46, CD81, CD9, CDC42, CDC42BPB, CDH1,
CDH2, CDK1, CDK2, CDKN1B, CFL1, CHAF1B, CHI3L2, CHMP4B, CHN1, CHN2, CIT, CKAP4, CLDN3, CLGN, CLIC1, CLINT1, CLN6, CLTC, CNKSR1, CNN2, COLGALT1, COPB1, COPG2, COPZ1, CPNE1,
CRK, CRKL, CS, CSE1L, CSK, CST4, CTNNA1, CTNNB1, CTNND1, CTSD, CTTN, CYC1, CYCS, DAAM1, DCC, DDOST, DDX39B, DEF6, DEPDC1B, DEPDC7, DES, DHCR24, DIAPH1, DIAPH2, DLC1,
DLD, DNAJB11, DNM2, DOCK1, DOCK5, DVL1, DVL2, DVL3, DYNC1LI1, ECT2, EDN1, EDNRA, EEF1D, EEF2, EFNA1, EFNA2, EFNA5, EIF5A, EMC1, EML4, ENDOD1, ENO1, EPB41, EPB41L2, EPHA1,
EPHA2, EPHA3, EPHA4, EPHA5, EPHA6, EPHA7, ERBB2, ERGIC2, ERGIC3, ERLEC1, ERO1A, ERP29, EZR, F2R, FAM13A, FAM13B, FARP1, FEN1, FGD1, FGD2, FGD3, FGD4, FH, FLNA, FLNB,
FLNC, FLOT1, FSCN1, FUBP1, FYN, G3BP1, GAB2, GANAB, GAPDH, GBE1, GET3, GET4, GH1, GLG1, GLS, GLUD2, GMIP, GNA12, GNA13, GNAI1, GNAI2, GNAI3, GNAO1, GNAZ, GNB2,
GRB2, GRPEL1, GSTP1, HACD3, HADHA, HADHB, HBA2, HK1, HLA-A, HLA-B, HM13, HMGB1, HNRNPH1, HRAS, HSP90AA1, HSP90AB1, HSP90B1, HSPB1, HSPD1, HSPE1, HSPH1, IFIT5, IKBKE, IL2, IL2RA,
IL2RB, IL2RG, ILF3, IMMT, INPP5B, IPO7, IQGAP1, IQGAP2, ITGA2, ITGA3, ITGA4, ITGA6, ITGAL, ITGAM, ITGAV, ITGB1, ITGB2, ITGB3, ITGB4, ITGB7, ITM2B, ITSN1, JAK1, JAK3, JUP,
KALRN, KDR, KIF23, KIF5A, KIF5B, KIR3DL1, KIR3DL2, KPNB1, KRAS, KRT18, KRT7, KRT8, LCK, LDHA, LDHB, LDLR, LIMK1, LIMK2, LIMS1, LMAN1, LMAN2, LNX1, LPAR2, LRRC57, LRRFIP1,
LY96, MADCAM1, MAGED2, MAP4, MAPK8, MARCKS, MARCKSL1, MCC, MCF2, MCF2L, MDH2, MESD, MSN, MX1, MYDGF, MYH10, MYH11, MYH14, MYH2, MYH9, MYL12A, MYL12B, MYL6, MYL6B, MYL9,
MYO1D, MYO9B, NAA15, NACA, NAP1L4, NET1, NGEF, NGF, NGLY1, NME2P1, NRAS, NTN1, NTRK1, NUDC, OAT, OBSCN, OCRL, OPHN1, OS9, P4HB, PCBP1, PCNA, PDIA3, PDIA4, PFKL,
PFKM, PFKP, PFN1, PGAM1, PGK1, PGRMC1, PHACTR4, PHB1, PHB2, PIK3CA, PIK3CB, PIK3R1, PIK3R2, PINX1, PIP, PIP4K2A, PIP5K1A, PIP5K1B, PIP5K1C, PITPNB, PKM, PKN1, PKN2, PLA2G4A, PLD1,
PLD2, PLEC, PLEKHG2, PLEKHG5, PLEKHG6, PLXNB1, PLXNB2, PPIA, PPIB, PPIF, PPP3CA, PRDX3, PRDX5, PREX1, PRKCA, PRKCSH, PRKCZ, PRRC1, PSMD2, PTGFRN, PTK2, PTP4A1, PTP4A3, PTPN1, PTPN11,
RAB11A, RAB14, RAB1A, RAB21, RAB2A, RAB2B, RAB5A, RAB5B, RAB5C, RAB5IF, RAB7A, RAB8A, RABGAP1, RABL6, RAC1, RAC2, RAC3, RACGAP1, RACK1, RALB, RALBP1, RANGAP1, RAP1A, RAP1B, RASA1,
RASGRF2, RDX, RER1, RHOG, RND1, RNF5, ROBO1, ROCK1, ROCK2, RPN1, RPRD1B, RTKN, RTN4, S100A10, S100A11, S100A2, S100A9, S1PR1, S1PR3, S1PR5, SAMHD1, SAR1B, SARNP, SDF2, SDF2L1,
SEC61A1, SEC62, SEH1L, SEL1L, SEMA4D, SEPTIN11, SEPTIN2, SEPTIN7, SEPTIN9, SERPINH1, SFN, SFXN1, SHC1, SHMT2, SLC25A12, SLC25A13, SLC2A1, SLC3A2, SLIT1, SLIT2, SLIT3, SLK, SNX2, SORBS1, SOS1,
SOS2, SPAG5, SPCS2, SPCS3, SPP1, SPTAN1, SPTBN1, SQOR, SRC, SRGAP1, SRGAP2, SRGAP3, SRP14, SRP54, SRP68, SRP72, SSR4, SSRP1, STARD13, STARD8, STIP1, STX3, STX7, SUN1, SURF4,
SYDE1, SYDE2, TACSTD2, TAGAP, TAGLN2, TCP1, TFRC, TIAM1, TIAM2, TIMM13, TIMM8A, TIMM8B, TIMM9, TLR4, TMED10, TMEM38B, TMX1, TPD52, TPI1, TPM1, TPM3, TPM4, TRAF6, TRAPPC3, TRBC1,
TRBV12-3, TRIM28, TRIO, TRIP10, TUBB, TXNDC5, UBC, UGGT1, UNC5A, UQCRC1, UQCRC2, VAPA, VAV1, VAV2, VAV3, VDAC1, VDAC2, VDAC3, VEGFA, VHL, VIM, VPS4B, VSNL1, VTA1, VTI1A,
VTN, WASF2, WASHC2C, WASHC3, WASHC4, YES1, YWHAB, YWHAG, YWHAZ

Link: http://www.ncbi.nlm.nih.gov/gene/389
